# positive regulation of bone resorption

Organism: Canis lupus familiaris
Source: Gene Ontology annotations
Aspect: biological process
Evidence codes: IBA biological aspect of ancestor; IEA electronic annotation

Any process that activates or increases the frequency, rate or extent of bone resorption.

Genes annotated directly (1):
- TNFRSF11A (TNF receptor superfamily member 11a): involved in, IBA; IEA

Genes annotated directly: involved in, IEA (10):
- ITGB1 (integrin subunit beta 1)
- DEF8 (differentially expressed in FDCP 8 homolog)
- RUFY4 (RUN and FYVE domain containing 4)
- DCSTAMP (dendrocyte expressed seven transmembrane protein)
- SYK (spleen associated tyrosine kinase)
- TMEM64 (transmembrane protein 64)
- DLK1 (delta like non-canonical Notch ligand 1)
- PLEKHM1 (pleckstrin homology and RUN domain containing M1)
- SPP1 (secreted phosphoprotein 1)
- MC4R (melanocortin 4 receptor)

Identifier: GO:0045780
Synonyms: up regulation of bone resorption; up-regulation of bone resorption; upregulation of bone resorption
Parent terms: is a regulation of bone resorption; is a positive regulation of multicellular organismal process
Regulates: positively regulates bone resorption
